GO term: endoribonuclease inhibitor activity
Species: Mus musculus
Database: Gene Ontology annotations
Description: Binds to and stops, prevents or reduces the activity of endoribonuclease.
Identifier: GO:0060698
Parent terms: is a ribonuclease inhibitor activity
Aspect: molecular function
Evidence codes: IBA biological aspect of ancestor; IEA electronic annotation; IMP mutant phenotype; ISO sequence orthology

Genes annotated directly (2):
- Abce1 (ATP-binding cassette, sub-family E member 1): enables, IEA
- Tmbim6 (transmembrane BAX inhibitor motif containing 6): enables, IMP (has input Ern1) PMID:19328063; IBA; IEA; ISO
